Compounds and their targets, Probes & Drugs
Organism: Homo sapiens

PMID21273063C58: KCNH2 (biochemical pActivity 4.72); GPR119 (agonist; biochemical pActivity 8.4; cellular pActivity 8.4)
PD176211: KCNH2 (biochemical pActivity 4.72); GRM5 (cellular pActivity 7.42)
PD082749: KCNH2 (biochemical pActivity 4.72); HDAC1 (biochemical pActivity 8.0; cellular pActivity 7.98)
PD084866: KCNH2 (biochemical pActivity 4.75); CDK2 (biochemical pActivity 8.1)
ACT-660602: KCNH2 (biochemical pActivity 4.75); CXCR3 (antagonist; biochemical pActivity 8.57; cellular pActivity 7.61)
PD168930: KCNH2 (biochemical pActivity 4.75); FGFR4 (covalent; biochemical pActivity 9.05; cellular pActivity 9.05)
AZ5104: KCNH2 (biochemical pActivity 4.76); EGFR (inhibitor; covalent; biochemical pActivity 7.48; cellular pActivity 5.7)
PD189757: KCNH2 (biochemical pActivity 4.77)
PD080732: KCNH2 (biochemical pActivity 4.77); CCR2 (cellular pActivity 7.82); CCRL2 (cellular pActivity 7.82)
PD138420: KCNH2 (biochemical pActivity 4.77); CTSC (covalent; biochemical pActivity 7.4; cellular pActivity 7.5)
SHP389: KCNH2 (biochemical pActivity 4.77); PTPN11 (biochemical pActivity 7.44; cellular pActivity 7.44)
PD190139: KCNH2 (biochemical pActivity 4.77; cellular pActivity 4.54); KCNJ1 (biochemical pActivity 7.7; cellular pActivity 7.7)
PULRODEMSTAT: KCNH2 (biochemical pActivity 4.77; cellular pActivity 5.47); KDM1A (inhibitor; biochemical pActivity 9.52; cellular pActivity 8.22)
HS271: KCNH2 (biochemical pActivity 4.78); IRAK1 (biochemical pActivity 5.14); IRAK4 (biochemical pActivity 9.26; cellular pActivity 7.26)
PD083270: KCNH2 (biochemical pActivity 4.79); HSP90AA1 (biochemical pActivity 7.21)
DAURICINE: KCNH2 (biochemical pActivity 4.8)
PD191523: KCNH2 (biochemical pActivity 4.8)
PD083568: KCNH2 (biochemical pActivity 4.8); CCR2 (cellular pActivity 8.3)
PD084390: KCNH2 (biochemical pActivity 4.8); CCR5 (cellular pActivity 9.22)
PMID25522065-Compound-32: KCNH2 (biochemical pActivity 4.8); MCHR1 (antagonist; biochemical pActivity 9.0; cellular pActivity 9.0)
Cabamiquine: KCNH2 (biochemical pActivity 4.8); PF3D7_1451100 (biochemical pActivity 9.0)
PD136791: KCNH2 (biochemical pActivity 4.81); EGFR (covalent; biochemical pActivity 5.08; cellular pActivity 5.7)
Ziritaxestat: KCNH2 (biochemical pActivity 4.82); ENPP2 (inhibitor; biochemical pActivity 7.82; cellular pActivity 7.52; drug target)
PD176215: KCNH2 (biochemical pActivity 4.82); GRM5 (cellular pActivity 7.12)
PD134289: KCNH2 (biochemical pActivity 4.82); MTOR (biochemical pActivity 7.47; cellular pActivity 6.21); ATR (biochemical pActivity 8.7; cellular pActivity 7.92)
PD189313: KCNH2 (biochemical pActivity 4.82); SCN5A (biochemical pActivity 4.92)
GlyT1 inhibitor 27a: KCNH2 (biochemical pActivity 4.82); SLC6A9 (inhibitor; biochemical pActivity 9.1; cellular pActivity 9.1)
NT-1: KCNH2 (biochemical pActivity 4.83); EGFR (covalent; biochemical pActivity 5.83; cellular pActivity 6.22); IGF1R (biochemical pActivity 5.16)
PD081165: KCNH2 (biochemical pActivity 4.85); CCR5 (cellular pActivity 9.1)
PD189701: KCNH2 (biochemical pActivity 4.85); SCN5A (biochemical pActivity 4.57)
PD189352: KCNH2 (biochemical pActivity 4.85); SCN5A (biochemical pActivity 4.6)
PD082668: KCNH2 (biochemical pActivity 4.87); CCR2 (cellular pActivity 7.25)
ganaplacide: KCNH2 (biochemical pActivity 4.87; cellular pActivity 4.87); CYP3A4 (biochemical pActivity 6.81)
TBAJ-587: KCNH2 (biochemical pActivity 4.89)
PD082197: KCNH2 (biochemical pActivity 4.89); CCR2 (cellular pActivity 8.15)
PD168936: KCNH2 (biochemical pActivity 4.89); FGFR4 (covalent; biochemical pActivity 8.59; cellular pActivity 8.59)
R-IMPP: KCNH2 (biochemical pActivity 4.89); PCSK9 (biochemical pActivity 5.35; cellular pActivity 5.32)
CHEMBL3115194: KCNH2 (biochemical pActivity 4.9); CACNA1C (cellular pActivity 5.27); CACNA1G (cellular pActivity 7.25)
PD084766: KCNH2 (biochemical pActivity 4.9); HSP90AA1 (biochemical pActivity 7.02)
HMR 1556: KCNH2 (biochemical pActivity 4.9); KCNQ1 (cellular pActivity 6.92); KCNE1 (cellular pActivity 6.92)
